Organism: Drosophila melanogaster
Source: Alliance of Genome Resources curated wild-type expression

Genes expressed here (1):
- Scr (Sex combs reduced): (early third instar larval stage, immunohistochemistry) PMID:22940472

Further genes annotated to more specific terms (25):
- Dll (Distal-less)
- da (daughterless)
- pb (proboscipedia)
- nub (nubbin)
- disco-r (disco-related)
- dysf (dysfusion)
- ds (dachsous)
- anox (anorexia)
- pdm2 (POU domain protein 2)
- Ir25a (Ionotropic receptor 25a)
- Ama (Amalgam)
- Desi (Desiccate)
- l(2)gl (lethal (2) giant larvae)
- Ten-m (Tenascin major)
- lilli (lilliputian)
- disco (disconnected)
- rn (rotund)
- Sap47 (Synapse-associated protein 47kD)
- ss (spineless)
- ct (cut)
- heca (headcase)
- Optix (optix)
- mthl10 (methuselah-like 10)
- Itpr (Inositol 1,4,5,-trisphosphate receptor)
- EcR (Ecdysone receptor)

Structure: larval labial segment
Any labial segment of the larva.
Identifier: FBbt:00001740
Parent terms: is a labial segment; is a larval gnathal segment
Child terms with annotated genes: labial disc (12); larval labial sensory complex (15)
